# PID_EPO_PATHWAY

Organism: Rattus norvegicus
Source: MSigDB C2, Enrichment Map gene sets
Note: members projected from human orthologs

Genes (31):
- Bcl2 (BCL2, apoptosis regulator)
- Bcl2l1 (Bcl2-like 1)
- Btk (Bruton tyrosine kinase)
- Cbl (Cbl proto-oncogene)
- Crkl (CRK like proto-oncogene, adaptor protein)
- Epo (erythropoietin)
- Epor (erythropoietin receptor)
- Gab1 (GRB2-associated binding protein 1)
- Grb2 (growth factor receptor bound protein 2)
- Hras (HRas proto-oncogene, GTPase)
- Irs2 (insulin receptor substrate 2)
- Jak2 (Janus kinase 2)
- Lyn (LYN proto-oncogene, Src family tyrosine kinase)
- Mapk14 (mitogen activated protein kinase 14)
- Mapk8 (mitogen-activated protein kinase 8)
- Nfkb1 (nuclear factor kappa B subunit 1)
- Pik3r1 (phosphoinositide-3-kinase regulatory subunit 1)
- Plcg1 (phospholipase C, gamma 1)
- Plcg2 (phospholipase C, gamma 2)
- Ptpn11 (protein tyrosine phosphatase, non-receptor type 11)
- Ptpn6 (protein tyrosine phosphatase, non-receptor type 6)
- Rap1a (RAP1A, member of RAS oncogene family)
- Shc1 (SHC adaptor protein 1)
- Socs3 (suppressor of cytokine signaling 3)
- Sos1 (SOS Ras/Rac guanine nucleotide exchange factor 1)
- Stat1 (signal transducer and activator of transcription 1)
- Stat5a (signal transducer and activator of transcription 5A)
- Stat5b (signal transducer and activator of transcription 5B)
- Tec (tec protein tyrosine kinase)
- Trpc6 (transient receptor potential cation channel, subfamily C, member 6)
- Vav2 (vav guanine nucleotide exchange factor 2)
